Organism: Homo sapiens
Source: Harmonizome dataset HMDB Metabolites of Enzymes
Set type: metabolite
Association: protein-metabolite associations by manual literature curation
Measurement: association by literature curation

Genes (34):
- MGLL (monoglyceride lipase)
- CD36 (CD36 molecule (CD36 blood group))
- APOC3 (apolipoprotein C3)
- CEL (carboxyl ester lipase)
- LIPC (lipase C, hepatic type)
- MOGAT3 (monoacylglycerol O-acyltransferase 3)
- LPL (lipoprotein lipase)
- PNLIPRP2 (pancreatic lipase related protein 2 (gene/pseudogene))
- CPT2 (carnitine palmitoyltransferase 2)
- PNLIPRP1 (pancreatic lipase related protein 1)
- P4HB (prolyl 4-hydroxylase subunit beta)
- PNPLA3 (patatin like domain 3, 1-acylglycerol-3-phosphate O-acyltransferase)
- DGAT2 (diacylglycerol O-acyltransferase 2)
- SLC27A1 (solute carrier family 27 member 1)
- MOGAT2 (monoacylglycerol O-acyltransferase 2)
- PNPLA4 (patatin like domain 4, phospholipase and triacylglycerol lipase)
- MOGAT1 (monoacylglycerol O-acyltransferase 1)
- CPT1B (carnitine palmitoyltransferase 1B)
- LIPG (lipase G, endothelial type)
- PNLIP (pancreatic lipase)
- CPT1A (carnitine palmitoyltransferase 1A)
- CES1 (carboxylesterase 1)
- APOE (apolipoprotein E)
- LIPA (lipase A, lysosomal acid type)
- APOA5 (apolipoprotein A5)
- MTTP (microsomal triglyceride transfer protein)
- APOB (apolipoprotein B)
- APOA1 (apolipoprotein A1)
- LIPF (lipase F, gastric type)
- DGAT1 (diacylglycerol O-acyltransferase 1)
- PLB1 (phospholipase B1)
- CETP (cholesteryl ester transfer protein)
- APOA4 (apolipoprotein A4)
- LIPE (lipase E, hormone sensitive type)

Set: TG(24:1(15Z)/20:1(11Z)/18:4(6Z,9Z,12Z,15Z))
Link: http://www.hmdb.ca/metabolites/HMDB52103
